Set: VPS35
Species: Homo sapiens
Database: Harmonizome dataset Pathway Commons Protein-Protein Interactions
Description: vacuolar protein sorting 35 homolog (S. cerevisiae). This gene belongs to a group of vacuolar protein sorting (VPS) genes. The encoded protein is a component of a large multimeric complex, termed the retromer complex, involved in retrograde transport of proteins from endosomes to the trans-Golgi network. The close structural similarity between the yeast and human proteins that make up this complex suggests a similarity in function. Expression studies in yeast and mammalian cells indicate that this protein interacts directly with VPS35, which serves as the core of the retromer complex. [provided by RefSeq, Jul 2008] (NCBI Entrez Gene Database, 55737)
Link: http://www.ncbi.nlm.nih.gov/gene/55737
Set type: interacting protein
Association: protein-protein associations from low-throughput or high-throughput protein-protein interaction data
Measurement: association by data aggregation

Genes (1819):
SEPTIN2, HBZ, MOSPD2, IPO8, CHMP5, MCC, RBM4, RSL1D1, ATP1A4, PAK5, HK2, SH2D3A, AKR7A2, EHD4, NEDD1, VAPB, H2BC13, VPS11, MYO1E, YBX1, SOD2, GNAQ, KIF4A, IDI1, SMAD2,
EIF3L, LGR5, SNX6, CUL4A, MAPK8IP3, VPS25, SF3B1, DIAPH1, VARS1, MCM3, ACOT11, CAP1, MAPRE1, MYO1F, STK39, AKT1S1, EXOC6, GALC, P3H1, PTGES2, TRMT6, RRM1, PTPN23, H2BC12L, SUPT16H,
LTN1, ALDH2, SART3, VAC14, YKT6, ACTA2, TCERG1, DDX18, EGFR, H2BC17, TMED1, STAT5B, CHMP6, SERBP1, SNRNP70, IRF9, ARRB2, NSF, NDUFA9, AP3D1, ARHGEF6, ARL8A, PITPNB, PRP4K, ALDOA,
COPB2, TTC4, ILF2, SLC25A6, CFL1, ACAP2, HNRNPU, ATAD3C, UBAP2L, LRPPRC, S100A8, PI4KA, CHMP2A, SMC1A, EIF2B3, NAGLU, ARR3, TUFM, ADRM1, PFKM, VPS29, DST, ITPK1, THRAP3, LONP1,
FARSA, SPIN3, LIMA1, RAB23, CALM1, H1-2, IGSF8, RPL13, COPS8, RBSN, CLIC2, TRRAP, EIF2AK4, MAP2K3, KIF2A, VPS39, RPL27A, RANBP1, EFHD2, EPS15, KRT5, CALR, GABARAPL2, USP32, BZW1,
RBM10, TOP1, YWHAQ, PPP1CB, SAG, FERMT1, COLGALT1, CLNS1A, ATG5, GARS1, CSN2, RPL17, POFUT1, EPS8L3, VPS36, TSG101, DYNLL1, STX18, TK1, PRKCA, YWHAZ, TSC1, APPL1, NIBAN2, G3BP1,
RAB35, RMND1, ACACA, MCM4, LCP1, IPCEF1, PPP1R14C, TUBA4A, GADD45GIP1, SHMT2, ARL1, UCK2, GLB1, SFXN3, PDZD8, AP3B1, PLA2G4A, TUBB4B, P4HA2, GANAB, RAB21, COMMD3, GLUD1, MRPS6, TAB1,
GRK3, HGS, EIF2B2, PDE4D, RPL12, RPL21, EIF3E, PPP5C, GOLT1B, SUMF2, PLXDC2, USO1, CLASP2, RABL3, PLEC, ZBP1, ARHGEF11, IGF2BP3, FLNA, DNM1L, C1QBP, MRPS28, POLD1, SCAMP1, ALYREF,
ATXN2L, ATP2B3, CNPY3, UCHL3, KIF2C, ATP2B1, EIF2B5, MYOF, PSMC5, CTNNB1, NUP188, AP2A1, VCAM1, KCTD12, SNRPD2, TXN, PRKAA1, HNRNPA2B1, TGM2, RALY, MX1, PPP4R3A, PRPS2, ATP6V0D1, ARF5,
HUWE1, H3-3A, H1-5, MSN, NAA15, PSMB2, CELF2, NUP93, PCTP, STX5, RAB19, CTSD, RAP1A, RTN3, SNRPD1, SMG1, HSPA1B, BROX, SMC2, SEC23B, QKI, ARHGEF1, CAMK2D, PRDX1, RAB2A,
CLTA, NECAP2, HNRNPA0, HTATSF1, HNRNPAB, KHSRP, RAB1A, HEATR1, DYNC1I2, CDC23, ATP6V1C2, SRRM2, SLC2A1, CLN5, FANCI, ULK3, GNB1, DTYMK, SET, G3BP2, PSMA5, RPL30, HNRNPA1, GOLGA7, NRDC,
DDX21, PSMC4, SMARCB1, NAP1L1, RAB8A, PPP2CB, IGF2BP1, TAGLN2, NAA10, KRT9, OPLAH, ASAH1, TOLLIP, CDC42, GNAI2, VDAC1, XPO5, SNRPA1, COPS4, PLIN3, ESYT2, STAT6, MSH2, CDK5, DOP1B,
CHCHD3, RPS9, ILKAP, FDFT1, ILF3, RPL4, GNB4, HSP90AA4P, TGFBRAP1, EPN1, SNX7, NEDD4, CACYBP, ATXN10, ALDH1L2, PIK3R1, ANPEP, ZFTRAF1, PAFAH1B3, RPL15, PICK1, SSBP1, SF3A1, PCM1, AGFG1,
CCT7, RPL31, WEE1, RPL10, SCRIB, LRP11, BCAP29, HNRNPA3, MAP3K7, CAPZA1, GTPBP1, ACP1, RACK1, H3-4, NUP155, KRT6A, SNX5, UBE2N, FLNB, PDS5A, RYK, CADPS2, COPA, TECR, CASP3,
EPB41, DOCK5, CAD, ZRANB2, ARHGAP1, NAPA, EIF4G2, SLC25A24, DNM2, PSMA4, LDHA, ELP1, MUL1, ARHGEF2, DIDO1, FN1, TNFAIP8, TUBA8, LSM12, ARHGAP17, SNRPB, SPINDOC, TKFC, ANXA1, RIMS1,
VAPA, LMO7, MAPK8, HADHB, POLR1A, PPP2R2A, TBC1D5, COPRS, UBB, HEXA, RAB5A, PCBP2, CPT1A, VCP, SNTB2, COG1, MTHFD1, MOB1A, ARF1, RAP1GDS1, HAUS3, WDR26, ARF6, PPIB, ATP6V1E1,
MVB12A, ROCK1, DDOST, RIN1, ERLIN1, STAT5A, SCP2, PAICS, CTNNA1, DBN1, PPA1, PRMT5, PDXK, NOP58, RPA1, ANKHD1, ATP6V0C, RAB11A, PDCD10, FLNC, NUP210, DHX15, DSTN, RBBP4, PRMT1,
PPID, BAZ1B, NTPCR, PSMA1, SEPTIN8, RPLP0, BAG6, VSNL1, TMPO, WDR11, LPCAT1, AHCY, RPS11, EPB41L5, ACTN4, RHOT2, RPL13A, GNAO1, PRKACB, PSMD3, RMDN1, ARHGAP21, STRN3, ACTN2, RPL8,
CHI3L1, ARHGEF10L, PEG10, PRKCD, FNTB, RPL7A, GNAL, GALE, ATP5F1A, KIF1A, ADAM10, RPS5, PA2G4, MRPL43, ALDH1B1, GART, SEC61G, BAG2, DGKE, PKN2, PRKCB, SNRPE, EIF5, DYNC1LI2, TUBA3C,
RPL35, COG6, NRF1, ARL2, DECR1, TRAP1, MRPL19, BOLA2, HNRNPDL, PSMA7, TLN1, SIPA1, ORC3, PCBP1, RPS3A, PITPNM1, LSG1, KIF5A, ABHD10, OGDH, OSBPL8, SRP68, LDHB, EZR, TUBAL3,
COASY, DNAJA2, MYL6B, CORO1B, EXOC3, ARL8B, PRPF19, NRAS, SRP72, FANCD2, PPP1R12A, FSCN1, CBS, RUFY1, HMGB2, IRAK1, EPHA2, CTBP2, ACTB, XPO1, RBX1, VHL, PFN1, IVNS1ABP, OGDHL,
EIF3B, ATP1A2, NHP2, HNRNPC, PSMA6, HSPG2, PMVK, APRT, BLOC1S6, REPS1, AFDN, HNRNPM, TUBB1, CUL3, BLOC1S4, SARS1, SNU13, WASHC2A, GNAS, G6PD, ATR, IRS4, RIF1, STIP1, VIM,
STAT1, RPS15A, PLCD3, GNA12, CSNK1A1L, DAB2, ARAF, TOR1B, IMMT, YWHAG, KIF11, SUPT5H, POLR2E, NQO1, VPS37B, CTBP1, APP, ATP2B2, CHMP4B, TAP2, SEPTIN10, RAC1, NDUFS3, SNF8, DDX39B,
HOOK2, PRPF3, NOMO1, SNRPF, IQGAP1, DDX3X, WDR77, HNRNPH2, ANP32E, VPS52, PRKACA, ALDH18A1, ATP1A3, SDHB, VPS28, KDM1A, TNK1, RPN1, PRRC2C, PCNA, PRKCSH, TALDO1, ARHGEF7, AP1S1, HDLBP,
SEPTIN11, USP43, LASP1, UBA52, CLTC, PFDN2, ATAD3A, EIF4A1, SDC3, DDX1, HSPA5, CNOT3, CYCS, CAPNS1, VPS51, KARS1, ENO1, H2AC21, POLR1C, CHUK, DHX30, VDAC2, EIF3D, MYO7B, XRCC5,
MCM5, EDC4, HMGA1, PMF1, ITGA5, PGAM5, SKP1, MACROH2A1, CNOT10, ATP5F1C, MAP1S, FKBP10, HP1BP3, VPS45, BAZ1A, OSBPL10, AP3B2, H1-1, ARHGEF12, BIN1, H2BC11, FUBP3, ADK, BCAP31, PSMG1,
RPS7, LGALS1, PTBP1, COPG1, CENPV, GDI2, SLC1A5, SRSF3, YWHAE, HSPE1, DAZAP1, TUBA1C, PACSIN2, SIGMAR1, BABAM2, PSMB4, ATP6V1H, ATP4A, GPRC5A, EPB41L2, DLD, GFPT1, CHD4, TTI1, PRRC2B,
HEATR3, EIF3I, PSMA3, EXOC1, NUP50, TXLNG, PPA2, GNA13, RPS15, DDX17, STARD5, SEC31A, PDIA4, DNM1, ADAMTSL4, PRPF4, GNA11, POLR1F, SH3GL2, EPB41L3, SMC4, VPS18, NUCLEOLIN, P4HB, PTK2B,
EXOC5, GAR1, WDR5, UBR5, NDUFV2, EEF1A2, USP15, RPL26, GCN1, GOPC, GNAI1, KPNA2, COPZ1, LEO1, NEU1, TNPO1, PRKAB1, PABPC3, TLN2, LYPLA1, TARDBP, CES2, HSP90AB4P, GOSR2, EXOC7,
RBMX, TP53BP2, FEN1, ZNF512B, EIF2S3, SPTBN1, TAOK3, PSMD7, TP53I3, SRPK2, USP48, GTPBP4, RPS23, PSMC6, NAAA, DOCK8, ITGB2, TXNDC12, NOLC1, GSK3B, EIF2D, DHCR24, COPS3, HAX1, RAB5B,
PLS1, SRSF6, PFKFB3, RPL29, ACTG2, WASHC4, NACA, FKBP4, TTC39B, EIF2B1, MCM7, HNRNPH3, SDF4, PALD1, GRB2, URGCP, LMAN2, COPS6, STARD7, BPNT1, YES1, EIF5B, GBA1, CDK4, COPS5,
PLS3, STX7, RAB14, WASHC5, HSPD1, SPECC1L, RTRAF, COG4, CISD2, CPSF7, EEF2, AP2S1, YWHAB, GAPVD1, CDK7, CRKL, MYL4, SUMO1, H1-10, PRDX2, SRPRA, MRPS27, WDFY3, KRT10, EIF3A,
ZW10, ABCE1, FAR1, VPS33A, RAPGEF4, PFKFB2, ANXA7, RPS25, EIF2S1, RB1, TAP1, PDCD4, SF3A3, SNRNP200, DHX9, TUBB6, VTA1, IQGAP2, IKBKB, SERPINH1, PSMD6, VPS26A, WDR3, STK38, BLOC1S5,
DDX42, PPP2R1A, RBM12, SHB, RPL14, CPSF6, IKBKG, STEAP3, SCAMP2, SEPTIN14, LEMD3, ACTN3, TOR1A, ANXA3, IKBIP, CTTN, SNX27, GAPDH, STXBP3, SEPTIN7, ACTG1, SQOR, RHOT1, PFKP, RPS16,
GRK2, GDI1, WDFY1, UBD, MAD2L1, CTPS2, SCFD1, HNRNPD, CORO1C, NAA38, SFT2D2, POLR2C, LBR, CCT8, TLK2, HSP90B1, CARD9, SNX1, DDX5, ANKFY1, PIK3C2A, ARCN1, VAV2, SEC63, NSUN2,
FRMPD3, ACOT13, CDC42BPG, GRIPAP1, WASHC2C, SMCHD1, GSN, ATP5F1B, RPS24, RRAS2, CTSH, ARAP1, TXNDC5, SCAMP4, EXPH5, HOOK1, RAB6A, MAPK1, FUS, ACSM3, STAG1, GTF2B, AARS1, CUL5, LRP10,
MINPP1, DRG1, BTF3, RHOF, CMBL, DYNC1LI1, GAA, IRF4, ARRB1, YBX3, TTC9C, HNRNPR, ACTN1, PITPNA, AP1M2, CENPF, ERO1A, HDAC1, SRSF1, ARAP3, EEF1E1, ZFYVE1, PLEKHA5, PSMD13, PHLDA3,
ARPC5L, SNAP29, LIN7C, RPS21, AIFM1, MDN1, PARP1, GPN1, TUBB4A, LAMTOR3, VPS4B, STX17, SDHA, CBL, PLEKHG3, DNAJA1, ACSS2, RPS6KA1, TBC1D4, TBC1D10B, CCDC22, H2AC1, AGPAT5, SFT2D3, PHKA2,
GSTP1, TMOD3, PTPN11, RIC8A, SYNE2, VPS26B, XPOT, TARS1, CHMP1A, DNAJC7, BAIAP2, CTSA, CDK11A, VASP, SND1, NPM1, RPS18, RPS28, PKM, CIB1, RPL32, RPL18, AKR1C1, SURF4, SEC22B,
LYN, CKAP4, DTNBP1, ATP2B4, SH3BP1, PCMT1, LSM3, ANKRD11, SNRPA, XPO7, ANXA11, EXOC4, MIF, RAB7A, APEH, ST13, RALA, RAB11B, ITGA4, DNAJB1, LAMP2, DIMT1, GLRX3, SLC25A13, SH3GLB2,
MPP1, DGKQ, OSBP, SUN2, PCYOX1, RHOG, PLA2G4B, SNPH, TRIM28, RAVER1, PDIA6, HSPB1, ATP5ME, POTEKP, DARS1, RAB10, CHP1, SSRP1, NAT10, NCAPG, WASL, RALB, RPS17, IGHG1, RSU1,
TUBB, EXOC8, IQGAP3, USE1, CDC42BPB, VEGFA, HIBCH, STMN1, PHB1, NSMCE3, ARFRP1, CYFIP1, ACTBL2, APOE, CAPZA2, PRAF2, EIF4H, PPP1CA, NKTR, RPS6KA3, PSMD2, EIF2B4, PTPN1, TUBB2A, MDH2,
GMPS, UHRF1, TBC1D15, UBA1, PIK3R2, HSPA6, ATP6V1A, GLMN, HIP1R, EFTUD2, ANXA2, NUP214, STX3, S100A4, RPL22, HSD17B10, NUDT21, FLII, TRMT61A, CDC37, ATG7, PSEN1, IMPDH2, DDX6, ESD,
CDK13, ATP2A2, ZYX, PICALM, RPS14, WASF2, OLA1, NDUFS1, CUL4B, SMC3, PYGB, IPO4, TYMS, PLOD1, SYNJ2BP, SACM1L, CUL2, SLC30A9, MROH1, ELAVL1, ACO2, MOB1B, YTHDC2, PYCR1, RFC4,
ATP2A3, RABAC1, AP2B1, EPHB2, ARHGAP18, SPC25, CCT2, CSNK2B, NEK6, PEF1, AP1G1, NCSTN, GSTK1, XRCC6, PIK3C2B, ANXA5, HMGB1, ERGIC3, FKBP8, ABI1, ALAD, HBA2, FLOT1, ATP6V1G1, PPM1A,
RPL3, STX12, MAPK3, ZWINT, RPL35A, PSME3, PRDX6, GNAI3, SGTA, GIGYF2, DDB1, STXBP2, NRBP1, GALK1, CLGN, ARHGEF26, TRIM24, CHD3, AGK, SEC23A, MAGI3, ANP32B, RABEP1, H2AX, RACGAP1,
UBE2O, MAP4, CPS1, MAPK7, MYO1C, MRPS23, HSP90AA1, SF1, OXSR1, CIRBP, RRAS, ANKRD17, EPS8, COMT, TOMM34, SMARCA4, SERPINB8, PSMD12, RPS13, SUB1, ANXA9, FAU, RAB3GAP2, HLA-B, CDK2,
SELENBP1, CYRIA, AP3S1, CHMP1B, SLC25A1, NADSYN1, DNMBP, PPP1CC, CPNE1, SF3B3, LRBA, PABPC1, RAB11FIP5, MCM6, TEC, FGD3, TRAF6, HBG1, TRAPPC4, CLPB, KIDINS220, CNBP, GOLPH3, PTPN9, RPS8,
ATM, PGK1, CPNE3, CDK1, IDH1, MRPS34, RAB33B, CSNK1D, CAT, SRM, PSMB1, EPS8L2, COG3, RAP1B, LRCH4, IPO7, UBE2NL, TFAM, ARHGDIB, TUBA1A, ERH, ARF4, EIF2S2, EEA1, CDC5L,
HNRNPF, UBE3C, PRPF8, TUBGCP2, EIF4G3, XRCC4, BZW2, ATP6V1B2, TUBB3, STX16, SHD, GOLPH3L, CDK3, H2AZ2, HIGD1A, SMAP2, ATP6V1D, YIF1A, MVP, RAB25, MYH9, ANXA4, COPG2, MYOCD, ERLIN2,
PRKAG1, SRP14, PPIL1, DKC1, CCT4, RAB43, SAR1A, PDCD6, UBXN1, CSNK2A2, DGKK, TELO2, ITGB1, PSMD11, PFKL, KLC4, ATP5PO, NEK9, MCM2, ATG3, MYL6, AP1B1, MYH14, DNM3, UBE4B,
KRT19, RASL11A, TIA1, MAP2K2, LAMP1, ARPC3, FN3KRP, PPP2CA, PLEKHA1, KCNAB1, KRT2, HLA-C, PSMC3, RPL11, ACAT1, NCKAP1L, UNC93B1, KIFC1, AIMP2, BNIP1, ERP44, CAPG, SEC61A1, MRPL39, UBQLN1,
IDH2, SEPTIN9, EIF4E, ITM2C, MOGS, PRDX4, RAE1, CLIC1, TMED10, NAXE, FLOT2, HIP1, SDCBP, RHOA, VCL, STON2, SMAD4, RAB1B, SNX9, RHEB, EPRS1, RAC2, TPT1, SNX17, EIF4G1,
PLEKHA2, DHCR7, TRIP13, PDS5B, RPSA, TJP1, PSMB3, HARS1, RPS26, RPL7, SF3B2, ZFPL1, H4C6, CAB39, ACTR3, EEF1G, MAP2K4, ECSIT, MAPK13, ARHGAP35, MSI2, PPM1G, ASNS, BYSL, PLEK2,
ABCD1, SRI, RPA2, DOCK6, EIF4B, SNX13, HSP90AB2P, LRRC59, HSPA8, RANBP17, PLEKHH1, ABCF1, TUBB8, WASH2P, PDCD2, YWHAH, STOML2, PRDX3, VRK1, CYRIB, RINT1, VPS16, ELMO3, AGR2, NDUFA2,
SLC7A5, CCND1, LARP1, CD2AP, ACOT8, RNH1, SNX8, PPIA, HNRNPK, ZWILCH, KIF5C, IGF2R, VAMP8, CDC42SE2, RPS10, NARS1, NEDD8, PPP1R9B, M6PR, BSN, LGALS4, ERBIN, DDX47, SCYL2, HCFC1,
RPL19, CSE1L, STOM, KTN1, RAB3GAP1, AK2, RAB17, CASK, RTCB, SNX3, SNX12, ASPSCR1, GNB2, SRP9, MAP3K1, DYNC1H1, CTPS1, OTULINL, APPL2, COPE, RNPEP, QARS, EEF1B2, S100A7, NOP56,
SEL1L, HSPA1L, PDHA1, OXR1, RAB20, CBX3, SLC25A12, RAB9A, SYK, TBC1D17, SLC25A33, RAB13, ACSF2, HAUS1, RBM14, CDIPT, MARK2, MATR3, CCT3, KIF20B, APOBEC3C, PSAP, TOM1, EIF3F, KHDRBS1,
FNBP1L, PSMB5, SCCPDH, SERPINB6, SPTAN1, CCT6A, PDHB, TNPO2, DNAJC9, RPL36, TKT, STARD10, HYOU1, UQCRC2, VAMP3, HADHA, NF1, SRSF9, HSP90AA2P, EEF1D, RIOK2, MAPKAPK2, RAB5C, ABR, RPL38,
TJP2, PSMA2, EMG1, PABPC4, GFPT2, PHB2, CAPN1, RPL6, GOLIM4, DPYSL2, AFG3L2, NCKAP1, MAP7, CYFIP2, RCC2, COPS2, GOSR1, MACF1, LANCL1, PPT1, TRAPPC5, NDUFA5, ATP2A1, TPX2, RABL6,
VPS33B, MAP3K14, CLIC5, SSB, TCP1, SNRPD3, PSMG2, PDIA3, RPL28, COG5, NUP205, CLTCL1, MAPKAPK3, MTA2, ERGIC1, MAP1B, CLTB, RPLP2, TRAPPC3, KRT18, RAB18, UNC45A, RPS20, MYL12B, ARHGAP4,
VAMP7, TIAL1, LGALS3BP, LARS1, SNX14, SNAPIN, CCDC50, PDLIM5, KRT16, PSMD14, MAPK14, CD9, SERPINB1, DCD, PAFAH1B2, ERP29, ATAD1, LMNA, ELMO2, CPLX1, TTLL12, MYH11, RAP2B, FERMT3, SWAP70,
ZMPSTE24, ANAPC7, H1-4, SEC24C, NOP10, DLST, PDAP1, MBNL1, SNX2, EBNA1BP2, BET1, CSDE1, NKIRAS2, TPP1, ATP6V1C1, MARS1, NONO, KPNB1, RPL24, GRTP1, HDAC2, SH3GLB1, CNOT1, ACLY, RPN2,
ARFGEF1, PTK2, LYPLA2, ATL3, SNAP23, AIDA, MON2, USP39, PHLDA2, ILK, TBC1D1, LRRC8C, SPIN1, WLS, PNP, UBC, EEF1A1, TAOK1, COPS7A, RPL23A, CORO7, UBR4, TXLNA, YTHDF2, KRT8,
RPS6KA5, CSNK1A1, DNAAF5, FIG4, EWSR1, USH1C, BLOC1S2, CNOT11, HBE1, BLOC1S1, GBF1, U2AF1, UPF1, MYBBP1A, TCOF1, NCBP1, PIN1, DUSP3, ACTC1, RABL2A, SGK3, RPS6, SFPQ, ARL15, EXOC2,
PLEKHF2, USP8, DYNLRB1, ARPC4, SYNCRIP, CSTF3, MYO1B, PLAA, PTP4A1, CAPZB, PIK3R4, ANXA6, FUBP1, EMD, HNRNPL, PELP1, GNB1L, CAPN2, KANK2, INPPL1, EIF3K, STX4, NUDC, MRTO4, PHGDH,
ARL6IP1, KLC2, SCYL1, PRR4, FGD4, ETF1, VPS4A, USP6, EHD1, JAK1, MRPL13, USP9X, FAF2, PRKDC, RBM3, PTER, RPLP1, PTGES3, BCCIP, CAND1, RPS19, GLYR1, POLR1B, IST1, FASN,
SNX15, KIF5B, SCFD2, PPP2R1B, TPR, BEND3, IPO9, HBG2, PSMD1, GSTO1, UBE2M, LRRC47, BMP2K, IGF2BP2, PLEKHA7, PTPN6, CKAP5, SLC25A5, PPM1B, RARS1, NIBAN1, ERBB3, UBL5, MTOR, KLC1,
NF2, DOCK1, RANGAP1, BCLAF1, ARL5A, MYO6, RCC1, ELMO1, EIF3H, S100A9, COPB1, COPS7B, IARS1, HTT, RPS4X, ST13P4, PSMB6, STAM, MYH10, TM9SF1, RPS6KA4, IPO5, ZNF516, GNAT3, CSNK2A1,
PDCD5, ITGAV, ATP1A1, FBL, NAPG, CCT5, CTNND1, ERGIC2, HSP90AB1, AIMP1, AHNAK, HNRNPH1, VAT1, KNTC1, HSPA9, PPIH, SEC61B, CANX, HECTD1, STAT3, FARSB, LGMN, AP3M1, TTC19, PDCD6IP,
SMARCA5, SUMO2, CLCN7, UBE2L3, GM2A, CUX1, SUMO3, KRT1, CLU, SLC3A2, RPS2, TIMM50, OSBPL11, LPCAT2, ESYT1, RSF1, TFRC, PUM1, RPL23, ARHGAP8, HAT1, EIF4A2, BUB3, RPS3, MEMO1,
THUMPD3, UBA7, VTI1A, ARFGEF2, KRT31, TRPV4, GNE, SCARB2, PRKAR2A, DCTN2, C11orf58, RUVBL2, RAN, TPM3, ECPAS, RPS27, CNN2, OSBPL3, ACSL4, LAP3, TBC1D9B, VIPAS39, DCTN3, XPO4, CHEK1,
GPA33, MACROD1, DGKZ, MTNR1B, SNX4, AP2M1, RPL5, AP2A2, PIP4K2C, STAMBPL1, PPP1R7, RPS6KA2, TRAF3, RPL10A, ABCD3, CARS1, SCAMP3, CARM1, PUF60
